Organism: Bos taurus
Source: Gene Ontology annotations
Aspect: molecular function
Evidence codes: IBA biological aspect of ancestor; IEA electronic annotation; IPI physical interaction

Genes annotated directly (2):
- DSG1 (desmoglein 1): enables, IPI with JUP PMID:8188687; IBA; IEA
- APC (APC regulator of WNT signaling pathway): enables, IBA

Genes annotated directly: enables, IEA (4):
PTPRT, LEF1, CDH1, PTPRJ

GO term: gamma-catenin binding
Binding to catenin complex gamma subunit.
Identifier: GO:0045295
Synonyms: plakoglobin binding
Parent terms: is a protein binding
